PMC5835171 F1
Homo sapiens, Enrichr library PFOCR Pathways 2023

Study: PMC5835171
Set type: genes read from a pathway figure of a published paper
Resource: https://pfocr.wikipathways.org/

Genes (9):
- IFIT1 (interferon induced protein with tetratricopeptide repeats 1)
- IFIT1BL1
- IFIT1BL2
- IFITM3 (interferon induced transmembrane protein 3)
- ISG15 (ISG15 ubiquitin like modifier)
- OAS3 (2'-5'-oligoadenylate synthetase 3)
- PARP10 (poly(ADP-ribose) polymerase family member 10)
- PARP12 (poly(ADP-ribose) polymerase family member 12)
- RNASEL (ribonuclease L)
